# abnormal presphenoid bone morphology

Organism: Mus musculus (genes given as human orthologs)
Source: Harmonizome dataset MPO Gene-Phenotype Associations
Set type: phenotype
Association: gene-phenotype associations from phenotyping studies of knockout mice
Measurement: association by various assays depending on phenotype

any structural anomaly of the anterior part of the body of the sphenoid bone in front of the basisphenoid; it is usually a separate bone in the young or fetus, but becomes a part of the sphenoid in the adult (Mammalian Phenotype Ontology, MP_0004448)

Genes (28):
PTCH1, DLX6, LMO4, CSRNP1, GSC, GLI2, FOXF2, APAF1, TIPARP, SKI, CHRD, DLX5, HAND2, MKS1, PHC1, CHUK, PKD1, FOXC2, SCHIP1, OTX2, TMEM107, SGPL1, SP3, ARID5B, MN1,
IRF6, FGFR2, ALX1

Link: http://www.informatics.jax.org/searches/Phat.cgi?id=MP:0004448
